Organism: Homo sapiens
Source: Rat Genome Database disease ontology annotations
Evidence codes: EXP inferred from experiment; IAGP association of genotype and phenotype

Genes annotated directly (1):
- GYS1 (glycogen synthase 1): EXP from CTD; IAGP from ClinVar; IAGP from OMIM; 5 more

Disease: muscle glycogen storage disease
A glycogen storage disease charaterized by childhood-onset condition with exercise intolerance, arrhythmia, cardiomyopathy, and sudden death that has material basis in homozygous mutation in the GYS1 gene which encodes muscle glycogen synthase, on chromosome 19q13.
Identifier: DOID:0061272
Synonyms: Glycogen Storage Disease 0, Muscle; GLYCOGEN STORAGE DISEASE DUE TO MUSCLE AND HEART GLYCOGEN SYNTHASE DEFICIENCY; GSD 0b; GSD0B; GYS1-RELATED CONDITION; Muscle Glycogen Synthase Deficiency
Parent terms: is a autosomal recessive disease; is a glycogen storage disease
